# Parathyroid cancer childhood

Organism: Homo sapiens
Source: Enrichr library Rare Diseases AutoRIF Gene Lists
Set type: genes associated with a disease
Resource: https://amp.pharm.mssm.edu/geneshot/

Genes (23):
B2M, BAX, CA2, CASR, CD19, CD34, CDC73, CEACAM5, CTSK, GALE, GAN, IHH, MEN1, NODAL, POLE, POMC, PTH, PTHLH, PTPN11, RET, SARAF, SRI, TNF
